Organism: Mus musculus
Source: Rat Genome Database disease ontology annotations
Evidence codes: IMP mutant phenotype; ISO sequence orthology

Genes annotated directly (1):
- Cfh (complement component factor h): IMP PMID:17517971; ISO PMID:17517971

Disease: Glomerulonephritis with Isolated C3 Deposits and Factor H Deficiency
Identifier: DOID:9003092
Synonyms: Membranoproliferative Glomerulonephritis, Type Ii, With Complement Factor H Deficiency; MPGN II with Complement Factor H Deficiency
Parent terms: is a membranoproliferative glomerulonephritis
